microRNA set: CGUAUGA
Species: Arabidopsis thaliana
Database: miEAA, miRBase Seed family mature

microRNAs (1):
ath-miR160a-3p
